Organism: Homo sapiens
Source: Enrichr library Cancer Cell Line Encyclopedia
Set type: genes highly expressed in a cancer cell line relative to other lines
Resource: https://portals.broadinstitute.org/ccle/home

Genes (95):
ACOT13, ARHGEF16, ARPIN, ATP11A, ATP6V0A4, BEAN1, CAPN13, CEL, CFAP92, CHL1, CHL1-AS2, CPLX2, CT83, CYP24A1, CYP4F11, DCST2, DEFB1, DUSP13B, ETNPPL, EXD3, FBXO24, FGF19, FGF21, FGFRL1, FLJ39080,
FLT4, FOXB1, FSTL4, GABRD, GAK, HINT2, HPN, HPYR1, IQCH, JAKMIP3, KCNU1, KIAA0319, KNDC1, LAMB2P1, LEMD1, LGSN, LINC00319, LINC00593, LINC01512, LMX1B, LOC100133991, LOC100289341, LOC100506082, LOC100506190, LOC100506428,
LOC100506681, LOC100506813, LOC100507186, LOC219347, LOC286190, LOC388948, LOC643988, LYNX1, MAFK, MESP1, METTL25B, MIR9-1HG, MORN1, MUC5B, NLGN3, NOTUM, PANX2, PDLIM3, PKD1L2, PRAMEF11, PRDM16, RAX, RBBP8NL, RGCC, RGMA,
RORC, RPL32P3, RREB1, SLC29A4, SOX14, SP5, SP6, SPACA4, SULT1A2, TMEM52, TMEM8B, TMPRSS6, TNFRSF18, TREML3P, TREML4, TSACC, URB1, XPR1, YBX2, ZNF710

Gene list: MORCPR LUNG
